Organism: Homo sapiens
Source: ChEA3 tissue library, brain
Content: genes co-expressed with the factor in samples of this tissue

Co-expressed genes (300):
SOX3, IGDCC3, CTB-63M22.1, HES5, RPS13, IRX3, AC016739.2, RPL36, RPL13, RPS2, RGMA, RANBP1, ZNF90, RPS21, RPL10A, RPL12, STAB1, RPL17-C18orf32, SNRPF, IGF2BP1, RP11-864N7.2, RPSA, RPS16, RPL7A, RPL23,
RPL35, RPLP0P2, RPL28, SNRPD1, NOP53, RPL22, RPL17, RPL11, LSM4, RPS6, RPS25, RPL38, ANP32B, AC000089.3, FBL, RP11-621K7.1, ACKR3, RPS17, NACA, TMA7, RPL32, GCSH, RPL23A, AC018738.2, RPL37A,
CENPV, FAM110A, AC006386.1, AC012005.1, RPS24, RPL24, AC090498.1, NUCLEOLIN, DTX4, RP11-452G18.2, TSPAN18, RPS12, IRX5, RPS8, RPL19, RPLP2, FGFBP3, RP11-36C20.1, RPL35A, LRRC75A, POU3F2, RPL13A, NME2, RPS28, ANKRD19P,
PDCD5, ODC1, NACA4P, AC010970.2, HNRNPM, RPS23, EEF1B2, RPL27, RPS20, RPS15, TYMS, RPL18, RP11-691N7.6, FAU, SRSF9, RPS10, PIGL, DEK, YBX1, HOXB2, RP1-107N3.2, HMGB1P5, RP13-34L8.8, RP11-338I24.1, CTD-2008P7.7,
CHEK2P5, TRAJ29, TRAV31, MTND5P34, LCE3E, AC017019.1, USP9YP33, DEFB128, BTF3, OR6C69P, IGKV2D-36, PLCE1P1, AC015818.6, RP11-479G22.7, MTND3P24, RP11-31A23.1, TAAR7P, RP11-366N18.5, RP11-564H18.1, RP5-1021I20.7, AC009892.5, TSPY18P, TSPY19P, IGHJ1P, IGLV3-30,
AC005042.1, AC006499.9, AC008622.1, AC010518.2, AC011380.1, AC012363.1, AC016734.1, AC022210.1, AC026449.1, AC055866.1, AC063956.1, AC063956.2, AC069499.1, AC073130.2, AC098784.1, AC104581.1, AC105009.1, AL135842.1, AL138751.1, AL158839.1, AL162426.1, AL356135.1, AP001888.1, CH17-184J24.5, CR759815.1,
CR847794.1, CT476828.15, CT476828.7, CT476828.8, GU182339.12, GU182339.6, GU182343.5, GU182347.12, GU182352.6, GU182354.3, GU182354.5, GU182358.3, IGHD1-1, IGHD1-14, IGHD1-20, IGHD1-26, IGHD1-7, IGHD1OR15-1A, IGHD1OR15-1B, IGHD2-15, IGHD2-2, IGHD2-21, IGHD2-8, IGHD3-16, IGHD3-22,
IGHD3-3, IGHD3-9, IGHD4-11, IGHD4-17, IGHD4-23, IGHD4-4, IGHD4OR15-4A, IGHD4OR15-4B, IGHD5-12, IGHD5-18, IGHD5-24, IGHD5-5, IGHD5OR15-5A, IGHD5OR15-5B, IGHD6-13, IGHD6-19, IGHD6-25, IGHD6-6, IGHD7-27, IGHVIII-22-2, MICG, NMTRS-TGA3-1, RP1-66C13.2, RP11-145M9.2, RP11-157B13.10,
RP11-324E6.8, RP11-467N20.8, RP4-655C5.7, RP6-166C19.18, RP6-166C19.23, TEX28P1, TEX28P2, TRBD1, TRDD1, TRDD2, TRDD3, USP9YP24, VN1R105P, WI2-1043J20.1, XXBAC-BCX105G6.11, ZNF736P12Y, GU182353.5, GU182355.5, IGHD2OR15-2A, IGHD2OR15-2B, ELOCP12, ELOCP6, GU182360.3, RP11-1437A8.2, RP11-395E19.5,
RP11-586K12.7, KRT18P53, CTD-3216D2.4, AL049872.1, ELOCP35, AC018902.1, RPL7AP13, LL22NC03-102D1.16, CH17-184J24.3, CH17-184J24.4, CH17-220P3.1, CH17-220P3.2, CH17-220P3.3, TSPY16P, REXO1L9P, AC007322.5, RP11-453N3.7, RP11-163I18.2, RP11-552E4.4, RP11-651H2.1, IGKV2-36, TRBJ2-1, IGKV1OR2-11, IGKV1OR2-9, MTND1P1,
RP11-468N14.3, TSPY21P, RP11-434J24.3, RP11-390C19.1, IGHVII-67-1, IGLJ4, RP1-43O17.2, CT47A6, IGHVIII-26-1, RP6-166C19.17, RP6-166C19.20, ZYXP1, TRAJ45, AC009121.1, RP11-147B8.3, IGHV1-14, IGHV3-65, IGHVIII-67-3, AC010518.3, KRTAP9-10P, CTD-2526L21.2, RP11-790L1.3, AC078974.2, RP11-510N19.3, PRR20FP,
RP11-736K12.1, HSFY7P, HSFY8P, RP11-373F14.1, LCE3B, MTND2P3, IGHJ2P, RP11-56L13.6, IGKV2-4, KRTAP9-11P, RP11-443C10.3, AC007967.2, RP1-249C1.1, IGHVII-65-1, RP11-429G17.2, RFPL4AP7, RP11-160K17.1, RP11-726G23.6, RP11-413N13.1, AP000350.8, RP11-373D7.1, IGHV1OR16-2, RP11-467N20.11, RP11-960H2.1, RP11-417P24.1

Transcription factor: FOXB1 (forkhead box B1)
